Organism: Xenopus laevis
Source: Xenbase phenotype annotations

Genes whose perturbation gives this phenotype (1):
- gdf6.L (growth differentiation factor 6 L homeolog): mRNA injection PMID:17010201

Phenotype: partially ventralized tadpole
A partially ventralized tadpole.
Identifier: XPO:0141411
